Compound: PD232377
Species: Homo sapiens
Database: Probes & Drugs

Targets (5):
- RORC (RAR related orphan receptor C): biochemical pActivity 4.8
- MAPT (microtubule associated protein tau): biochemical pActivity 6.15
- KDM4E (lysine demethylase 4E): biochemical pActivity 4.55
- GAA (alpha glucosidase): biochemical pActivity 4.5
- SMN1 (survival of motor neuron 1, telomeric): biochemical pActivity 4.8
